Organism: Xenopus laevis
Source: Gene Ontology annotations
Aspect: biological process
Evidence codes: IMP mutant phenotype; ISS sequence or structural similarity

Genes annotated directly (3):
- irx1.L (iroquois homeobox 1 L homeolog): acts upstream of or within, IMP PMID:18715948
- irx1.S (iroquois homeobox 1 S homeolog): acts upstream of or within, ISS
- irx3.L (iroquois homeobox 3 L homeolog): acts upstream of or within, IMP PMID:18715948

GO term: maintenance of kidney identity
The process in which the identity of a kidney is maintained. Identity is considered to be the aggregate of characteristics by which a structure is recognized.
Identifier: GO:0072005
Parent terms: is a maintenance of animal organ identity; part of kidney rudiment formation
